regulation of germ cell proliferation (GO:1905936)
Caenorhabditis elegans, WormEnrichr library GO Biological Process AutoRIF Predicted zscore

Set type: genes predicted for the term from their co-expression with genes already linked to it

Genes (200):
aap-1 aka-1 ani-1 ani-2 ari-1.4 athp-1 athp-2 B0511.12 bltp-2 brf-1 C08F8.3 C16C8.12 C27C12.3 C27D9.1 C28A5.1 C32D5.10 C49F5.6 C50B6.3 C50E3.5 C50F2.2 cbd-1 cdc-25.1 cdc-48.1 cec-10 ced-3
clk-2 cpb-3 cpg-1 crml-1 cyk-4 D1044.6 daf-18 deps-1 dgtr-1 dna-2 dog-1 drp-1 duo-1 duo-3 egg-3 ent-5 exo-1 F19B10.5 F23D12.2 F26G1.1 F31F6.1 F31F6.2 F31F6.3 F33G12.3 F45F2.10
F46B6.5 F55A12.5 gla-3 gld-3 glp-1 gls-1 gon-14 gon-4 gsox-1 H04D03.2 H31G24.3 hcp-1 him-1 hira-1 hop-1 hpo-40 hrde-1 hrpk-2 hsr-9 icp-1 ifet-1 ima-1 ima-2 ints-2 ints-7
isw-1 K09E3.7 K11H3.4 K12D12.5 kin-4 klp-19 lex-1 lotr-1 marc-3 mbtr-1 meg-1 meg-2 meg-4 memi-1 memi-2 memi-3 mes-1 mes-4 mex-1 mex-5 mex-6 mip-1 mip-2 mre-11 mrp-4
msh-6 mut-7 nefr-1 nemp-1 nmy-2 nos-1 npp-10 npp-14 npp-3 npp-7 npp-8 npp-9 ntl-2.2 oma-2 oops-1 orc-1 orc-4 par-3 pgap-1 picc-1 pid-5 pie-1 pig-1 plk-1 pold-1
pole-1 polq-1 pqn-59 ptr-2 puf-11 puf-5 puf-6 puf-7 pup-2 R06C7.2 R119.1 rad-54.L rcor-1 rev-3 rga-3 rict-1 rmh-1 rnp-8 rrf-3 rsa-2 rtel-1 samp-1 scc-1 sel-5 sep-1
set-14 sin-3 smc-4 smc-6 snpc-1.2 snpc-4 spd-2 spn-4 sqv-5 srgp-1 sumv-1 sun-1 sup-17 syp-5 T07C4.3 T11G6.5 T12C9.7 T13F2.6 T24D1.2 tbc-2 tbp-1 tcab-1 tdpt-1 tim-1 trcs-2
uba-1 ubr-5 ufd-3 unc-71 usip-1 W03C9.2 W06B4.1 wago-1 wdr-5.3 wee-1.3 wrn-1 xnd-1 xpf-1 Y119C1A.1 Y24F12A.1 Y43E12A.3 ythc-2 zif-1 zipt-7.1 ztf-1 ztf-20 ztf-8 zwl-1 zyg-11 zyg-9
